Myxobacter sp. AL-1: curated Gene Ontology annotations
Source: UniProt-GOA
Evidence codes: IDA direct assay

cellulase activity (molecular function, GO:0008810)
- cel9 (Endoglucanase): enables, IDA PMID:19325747
- cel48 (Family 48 cellulase): enables, IDA PMID:19325747
